Pathway: Enalapril Metabolism Pathway
Species: Homo sapiens
Database: SMPDB, Enrichment Map gene sets
Identifier: SMP0000593

Genes (1):
ACE
